GO term: mevalonate transport
Species: Homo sapiens
Database: Gene Ontology annotations
Description: The directed movement of mevalonate into, out of or within a cell, or between cells, by means of some agent such as a transporter or pore.
Identifier: GO:0015728
Parent terms: is a monocarboxylic acid transport; is a organic hydroxy compound transport
Aspect: biological process
Evidence codes: TAS traceable author statement

Genes annotated directly (1):
- SLC16A1 (solute carrier family 16 member 1): involved in, TAS PMID:1429658
